Organism: Homo sapiens
Source: miEAA, miRPathDB GO Biological process mature

microRNAs (1):
- hsa-miR-23a-3p

microRNA set: regulation of cytoplasmic mRNA processing body assembly
